GO term: tight junction assembly
Species: Rattus norvegicus
Database: Gene Ontology annotations
Description: A cellular process that results in the aggregation, arrangement and bonding together of a set of components to form a tight junction. A tight junction seals cells together in an epithelium in a way that prevents even small molecules from leaking from one side of the sheet to the other.
Identifier: GO:0120192
Synonyms: occluding cell junction assembly; occluding junction assembly
Parent terms: is a cell-cell junction assembly; is a tight junction organization
Child terms with annotated genes: bicellular tight junction assembly (34); tricellular tight junction assembly (2)
Aspect: biological process
Evidence codes: IBA biological aspect of ancestor; IDA direct assay; IEA electronic annotation; ISO sequence orthology; ISS sequence or structural similarity

Genes annotated directly (10):
- Cldn18 (claudin 18): involved in, IBA; ISO
- Patj (PATJ, crumbs cell polarity complex component): involved in, ISS; IBA; ISO
- Actg1l1 (actin, gamma 1 like 1): involved in, ISO
- Actg1 (actin, gamma 1): involved in, ISO
- Cldn5 (claudin 5): involved in, IBA; IEA; ISO
- Ephb2 (Eph receptor B2): involved in, IDA PMID:33722292
- Mpdz (multiple PDZ domain crumbs cell polarity complex component): involved in, IBA
- Slc32a1 (solute carrier family 32 member 1): acts upstream of or within, ISO
- Dsg3 (desmoglein 3): involved in, IEA; ISO
- Cldn11 (claudin 11): involved in, IBA; ISO

Shown not to apply (1):
- Cldn12 (claudin 12): involved in, ISO

Further genes annotated to more specific terms (36):
- Cdh5 (cadherin 5)
- Pof1b (POF1B, actin binding protein)
- Lsr (lipolysis stimulated lipoprotein receptor)
- Slc39a9 (solute carrier family 39, member 9)
- Marveld3 (MARVEL domain containing 3)
- Actn4 (actinin alpha 4)
- Cldn3 (claudin 3)
- Dlg1 (discs large MAGUK scaffold protein 1)
- Mpp7 (MAGUK p55 scaffold protein 7)
- Rab13 (RAB13, member RAS oncogene family)
- Wnt11 (Wnt family member 11)
- Pak2 (p21 (RAC1) activated kinase 2)
- Srf (serum response factor)
- Cldn6 (claudin 6)
- Ocln (occludin)
- Cldn1 (claudin 1)
- Marveld2 (MARVEL domain containing 2)
- Ildr1 (immunoglobulin-like domain containing receptor 1)
- Ect2 (epithelial cell transforming 2)
- Pdcd6ip (programmed cell death 6 interacting protein)
- Cdh1 (cadherin 1)
- Grhl2 (grainyhead-like transcription factor 2)
- Ctnnb1 (catenin beta 1)
- Micall2 (MICAL-like 2)
- Arl2 (ARF like GTPase 2)
- Pecam1 (platelet and endothelial cell adhesion molecule 1)
- Itgb1 (integrin subunit beta 1)
- Afdn (afadin, adherens junction formation factor)
- Mtdh (metadherin)
- Esam (endothelial cell adhesion molecule)
- Tbcd (tubulin folding cofactor D)
- Pard3 (par-3 family cell polarity regulator)
- Ramp2 (receptor activity modifying protein 2)
- Frmpd2 (FERM and PDZ domain containing 2)
- Tjp1 (tight junction protein 1)
- Cgn (cingulin)
